Organism: Mus musculus
Source: miEAA, GO Annotations indirect mature

microRNAs (22):
- mmu-miR-362-3p
- mmu-miR-599
- mmu-miR-466p-5p
- mmu-miR-1894-3p
- mmu-miR-466e-5p
- mmu-miR-466k
- mmu-miR-96-5p
- mmu-miR-466i-5p
- mmu-miR-466f-3p
- mmu-miR-329-3p
- mmu-miR-1970
- mmu-miR-1187
- mmu-miR-29c-3p
- mmu-miR-466l-5p
- mmu-miR-29b-3p
- mmu-miR-29a-3p
- mmu-miR-466a-5p
- mmu-miR-466d-5p
- mmu-miR-377-3p
- mmu-miR-466m-3p
- mmu-miR-466o-3p
- mmu-miR-30e-5p

microRNA set: SREBP-SCAP complex retention in endoplasmic reticulum (GO:0036316)
